HERC2P4 (Homo sapiens): relations recorded in curated interaction databases

HERC2P4 interacts with XRN1 (BioGRID) [PMID 15231747].